Organism: Homo sapiens
Source: MSigDB 2026.2.Hs, GO biological process

Members (15):
ASCL2 EBI3 HAVCR2 IL12A IL12RB2 IL18 IL18BP IL27RA IL33 IL33R IL6ST JAK3 LGALS9 TNFSF4 XCL1

Gene set: GOBP_NEGATIVE_REGULATION_OF_T_HELPER_1_TYPE_IMMUNE_RESPONSE
negative regulation of T-helper 1 type immune response
Exact source: GO:0002826
